mitochondrial translation (GO:0032543)
Drosophila melanogaster, FlyEnrichr library GO Biological Process GeneRIF Predicted zscore

Set type: genes predicted for the term from their co-expression with genes already linked to it

Genes (79):
- Catsup (Catecholamines up)
- Gk1 (Glycerol kinase 1)
- Spn42Da (Serpin 42Da)
- ArfGAP1 (ADP-ribosylation factor GTPase activating protein 1)
- Myd88 (Myd88)
- Syb (Synaptobrevin)
- Ufm1 (Ubiquitin-fold modifier 1)
- CHMP2B (Charged multivesicular body protein 2b)
- Mfe2 (peroxisomal Multifunctional enzyme type 2)
- dj-1beta (dj-1beta)
- Lfg (Lifeguard)
- LKRSDH (Lysine ketoglutarate reductase/saccharopine dehydrogenase)
- mmy (mummy)
- mRpL12 (mitochondrial ribosomal protein L12)
- whd (withered)
- eca (eclair)
- Xbp1 (X box binding protein-1)
- NLaz (Neural Lazarillo)
- Rel (Relish)
- Galphaf (G protein alpha subunit f)
- pyd3 (pyd3)
- GATAe (GATAe)
- cN-IIIB (cytosolic 5'-nucleotidase IIIB)
- PGRP-LB (Peptidoglycan recognition protein LB)
- Ssk (Snakeskin)
- schlank (schlank)
- wol (wollknaeuel)
- Sply (Sphingosine-1-phosphate lyase)
- DCTN2-p50 (Dynactin 2, p50 subunit)
- Rab6 (Rab6)
- Fdh (Formaldehyde dehydrogenase)
- Arp10 (Actin-related protein 10)
- beta4GalNAcTB (beta1,4-N-acetylgalactosaminyltransferase B)
- Sod2 (Superoxide dismutase 2 (Mn))
- cathD (cathepsin D)
- p38b (p38b MAP kinase)
- Mocs2B (Molybdenum cofactor synthesis 2B)
- Sirt4 (Sirtuin 4)
- hry (hairy)
- SelG (Selenoprotein G)
- Myo61F (Myosin 61F)
- Vps2 (Vacuolar protein sorting 2)
- Exo84 (Exocyst 84)
- Efr (ER GDP-fucose transporter)
- Gpat4 (Glycerol-3-phosphate acyltransferase 4)
- Fmo-2 (Flavin-containing monooxygenase 2)
- Syx13 (Syntaxin 13)
- Atg9 (Autophagy-related 9)
- betaTub97EF (beta-Tubulin at 97EF)
- Scsalpha1 (Succinyl-coenzyme A synthetase alpha subunit 1)
- Nurf-38 (Nucleosome remodeling factor - 38kD)
- Trpml (Transient receptor potential cation channel, mucolipin)
- Arp1 (Actin-related protein 1)
- Irk1 (Inwardly rectifying potassium channel 1)
- Rheb (Ras homolog enriched in brain)
- Idgf3 (Imaginal disc growth factor 3)
- SLC22A (SLC22A family member)
- CG7054 (uncharacterized protein)
- MTF-1 (Metal response element-binding Transcription Factor-1)
- Ccdc56 (Coiled-coil domain containing 56)
- stck (steamer duck)
- ATP6AP2 (ATPase H+ transporting accessory protein 2)
- SCOT (Succinyl-CoA:3-ketoacid CoA transferase)
- CG6178 (uncharacterized protein)
- SecCl (Secretory chloride channel)
- Cyt-b5 (Cytochrome b5)
- sturkopf (sturkopf)
- Rab7 (Rab7)
- Cog7 (Component of oligomeric golgi complex 7)
- parvin (parvin)
- CG7484 (uncharacterized protein)
- Itgbn (Integrin betanu subunit)
- CG5961 (uncharacterized protein)
- Gtpx (Glutathione peroxidase homolog with thioredoxin peroxidase activity)
- Gclc (Glutamate-cysteine ligase catalytic subunit)
- pHCl-2 (pH-sensitive chloride channel 2)
- p38a (p38a MAP kinase)
- shrb (shrub)
- Spase12 (Spase 12-subunit)
